Gene set: attack
Species: Homo sapiens
Database: Harmonizome dataset GeneRIF Biological Term Annotations
Set type: biological term
Association: gene-biological term associations from literature-supported statements describing functions of genes
Measurement: association by literature curation

Genes (87):
TNFRSF1B, IL1B, SERPINA1, CEACAM1, LIPE, RNASE3, ABCA3, LGALS3, PCNA, TCN2, CCR5, PTGDS, IL6, CSMD1, ICAM1, IFNA2, ACE, C3, FCN3, C8G, PLA2G7, CDH5, PLIN1, AICDA, DYSF,
RGS1, IFNG, KLRK1, TNF, MASP2, CD59, NCR2, EBAG9, TIMP1, ECI2, C9, F2, CR2, NOS3, NCR3, HLA-G, C6, CRP, APOBEC3G, ASAH2, CR1, DMP1, MAPK11, C5, TNFRSF1A,
IL17A, PRELP, TAC1, SERPING1, C7, C4BPA, NR3C2, GP1BA, CCL2, SWAP70, MPHOSPH9, F5, TNC, WWOX, PRNP, PRL, KRAS, CD40, NPPB, PARP1, MUC1, CD44, LTC4S, C8B, HBA1,
MMP2, EGFR, CFH, BDNF, ADM, PIGA, C8A, MEP1B, CD6, VTN, TGFB1, SPP1
